PMC9810535-41590 2022 1370 MOESM3 ESM.xlsx-Table S3-MECOM Down Genes
Homo sapiens, Enrichr library Rummagene signatures

Study: PMC9810535
Set type: gene sets mined from supplementary tables of open-access papers
Resource: https://rummagene.com/

Labelled down (302):
ABI3, ABRACL, ACOT13, ADA, AIF1, AKR1A1, ALDH1A1, ALDH2, ALYREF, ANXA5, ARPC3, ATP6V1F, ATXN2L, AVP, B2M, BAALC, BCL11A, BEX1, BEX2, BIN1, BLOC1S1, BLOC1S2, BLVRB, BRI3, BST2,
BTF3, BTG1, C1QTNF4, CAPZA2, CAPZB, CAST, CBX2, CCDC25, CD109, CD164, CD47, CD48, CD52, CD53, CD59, CD74, CD79B, CD99, CDC26, CENPF, CHCHD1, CHMP2B, CKS1B, CKS2, CMC1,
COX6A1, COXFA4, CPNE3, CRHBP, CSNK2B, CST3, CSTB, CTHRC1, CTNNB1, CTSS, CYB5A, CYBA, CYP1B1, CYSLTR1, CYSTM1, CYTL1, DDAH2, DEGS1, DLK1, DPY30, DUSP3, DUSP6, DYNLL1, EBPL, EIF3E,
ELN, ENY2, ETS2, FCGRT, FERMT3, FLYWCH2, FTH1, FXYD5, GABARAPL2, GALNT2, GCA, GCHFR, GIMAP1, GIMAP7, GLIPR1, GLS, GMFG, GNA12, GNAI1, GNAI2, GNAS, GNG11, GNG5, GNG5B, GPSM3,
GSN, GSTP1, GTF2A2, GTF2H5, H3-3A, H3-5, HEMGN, HHEX, HINT1, HLA-DMA, HLA-DMB, HLA-DQA1, HLA-DQA2, HLA-DQB1, HLA-DQB2, HLA-DRA, HLA-DRB1, HLA-DRB3, HLA-DRB4, HLA-DRB5, HMGB2, HMMR, HNRNPH1, HOPX, HOXA7,
HOXA9, IAH1, IFI27, IFI27L1, IFI27L2, IFITM2, IFITM3, IGFBP7, INPP4B, ISCU, ITM2B, ITM2C, JAK3, JAML, KRAS, KRT10, LACTB2, LAMTOR5, LIMS1, LPAR6, LPIN1, LPXN, LRRC75A, LSM6, LSM8,
LST1, LTB, MAGED2, MAGOH, MDK, MECOM, MED30, MEF2C, MFAP2, MIDEAS, MLF2, MLLT3, MMRN1, MNDA, MPG, MPLKIP, MPV17, MRPL16, MS4A4A, MS4A4E, MSI2, MSRB2, MX1, MX2, MYL12A,
MYL12B, MYL6, MZB1, NDUFB3, NDUFB5, NDUFB8, NFKBIA, NFU1, NPC2, NRIP1, NTPCR, NUTF2, OCIAD2, OPTN, PAIP2, PARP14, PCBD1, PCBP2, PDCD5, PDLIM2, PFDN4, PFDN5, PHACTR1, PLAC8, PLGRKT,
PLSCR1, PNISR, POLR1H, PPIA, PRDX1, PROCR, PSIP1, PSMA1, PSMA5, PSMB8, PSMB9, PSME1, PSME2, PTPRC, PTTG1, PTTG2, PTTG3P, PYHIN1, RAB13, RABAC1, RBPMS, RCBTB2, RGS10, RGS19, RPL11,
RPL15, RPL19, RPL23A, RPL24, RPL27A, RPL29, RPL32, RPL6, RPL7A, RPL9, RPS18, RPS24, RPS27A, RPS27L, RPS29, RPS6, RPS7, S100A11, S100A4, S100B, S100Z, SCAMP2, SCP2, SDHC, SDHD,
SEPTIN9, SH3BGRL, SH3BP5, SHANK3, SLC25A5, SMDT1, SNCA, SNRNP40, SNX3, SOCS2, SPINK2, SPINT2, SRP9, SRSF9, SSBP3, STAB1, STAT1, SUMO1, SUMO2, SVIP, TCF4, TLE5, TM4SF1, TMEM14B, TMEM14C,
TMEM14DP, TMEM14EP, TMEM219, TMEM256, TMEM59, TMSB10, TMSB4X, TNFRSF4, TOP2A, TPRKB, TPT1, TPT1P8, TRAF3IP2, TRMT112, TROAP, TUBA1C, TXN, TXNIP, UBALD2, UBE2C, UBE2L6, UPF3A, UQCRB, VIM, XPA,
ZCRB1, ZNF706
